microRNA set: GO0003344 pericardium morphogenesis
Species: Mus musculus
Database: miEAA, miRWalk GO mature

microRNAs (3):
mmu-miR-146a-5p mmu-miR-15a-5p mmu-miR-34a-5p
